Regulator (lncRNA or gene): LINC00882 (long independently transcribed non-coding RNA 882)
Species: Homo sapiens
Database: LncTarD

Negatively regulated targets (1):
- miR-3619-5p: Childhood-onset asthma, sponge, WNT/beta-catenin signaling pathway(+);cell proliferation(+); PMID 31014672
